Gene set: MYB
Species: Homo sapiens
Database: Enrichr library Transcription Factor PPIs
Set type: proteins that physically interact with the named protein or belong to its complex

Genes (84):
- CSNK2A2 (casein kinase 2 alpha 2)
- EP300 (EP300 lysine acetyltransferase)
- MAPK1 (mitogen-activated protein kinase 1)
- SPTAN1 (spectrin alpha, non-erythrocytic 1)
- GSK3B (glycogen synthase kinase 3 beta)
- CSNK2A1 (casein kinase 2 alpha 1)
- SMARCA2 (SWI/SNF related BAF chromatin remodeling complex subunit ATPase 2)
- CEBPE (CCAAT enhancer binding protein epsilon)
- HLF (HLF transcription factor, PAR bZIP family member)
- GATA3 (GATA binding protein 3)
- UPF2 (UPF2 regulator of nonsense mediated mRNA decay)
- KAT5 (lysine acetyltransferase 5)
- CSNK1E (casein kinase 1 epsilon)
- KIF2A (kinesin family member 2A)
- SETD1A (SET domain containing 1A, histone lysine methyltransferase)
- MAPK11 (mitogen-activated protein kinase 11)
- PARP1 (poly(ADP-ribose) polymerase 1)
- DDB1 (damage specific DNA binding protein 1)
- FBXW2 (F-box and WD repeat domain containing 2)
- SIAH1 (siah E3 ubiquitin protein ligase 1)
- CNOT9 (CCR4-NOT transcription complex subunit 9)
- TRAF6 (TNF receptor associated factor 6)
- BTRC (beta-transducin repeat containing E3 ubiquitin protein ligase)
- PML (PML nuclear body scaffold)
- ZMYND11 (zinc finger MYND-type containing 11)
- MED15 (mediator complex subunit 15)
- SP100 (SP100 nuclear body protein)
- CLTA (clathrin light chain A)
- SUMO1 (small ubiquitin like modifier 1)
- WDR5 (WD repeat domain 5)
- FLNA (filamin A)
- SUMO2 (small ubiquitin like modifier 2)
- FBXW5 (F-box and WD repeat domain containing 5)
- ZFC3H1 (zinc finger C3H1-type containing)
- SIN3A (SIN3 transcription regulator family member A)
- CLTC (clathrin heavy chain)
- NCAM2 (neural cell adhesion molecule 2)
- NBPF14 (NBPF member 14)
- CREBBP (CREB binding lysine acetyltransferase)
- BEX3 (brain expressed X-linked 3)
- TRAF7 (TNF receptor associated factor 7)
- TTF2 (transcription termination factor 2)
- MAF (MAF bZIP transcription factor)
- ADAM22 (ADAM metallopeptidase domain 22)
- PIN1 (peptidylprolyl cis/trans isomerase, NIMA-interacting 1)
- CEBPB (CCAAT enhancer binding protein beta)
- SND1 (staphylococcal nuclease and tudor domain containing 1)
- MYBBP1A (MYB binding protein 1a)
- MAPK3 (mitogen-activated protein kinase 3)
- CCND3 (cyclin D3)
- STAT5A (signal transducer and activator of transcription 5A)
- CDK2 (cyclin dependent kinase 2)
- KAT2B (lysine acetyltransferase 2B)
- NUCLEOLIN (nucleolin multifunctional protein)
- PPM1K (protein phosphatase, Mg2+/Mn2+ dependent 1K)
- SKP2 (S-phase kinase associated protein 2)
- PCDH17 (protocadherin 17)
- PAX5 (paired box 5)
- NCOR1 (nuclear receptor corepressor 1)
- CDK1 (cyclin dependent kinase 1)
- COX7B (cytochrome c oxidase subunit 7B)
- UBE2I (ubiquitin conjugating enzyme E2 I)
- ERC2 (ELKS/RAB6-interacting/CAST family member 2)
- CHD3 (chromodomain helicase DNA binding protein 3)
- PTMS (parathymosin)
- ASH2L (ASH2 like, histone lysine methyltransferase complex subunit)
- CUL4A (cullin 4A)
- LIN9 (lin-9 DREAM MuvB core complex component)
- FBXW7 (F-box and WD repeat domain containing 7)
- RUNX1 (RUNX family transcription factor 1)
- TRIM28 (tripartite motif containing 28)
- MYOZ2 (myozenin 2)
- PIAS1 (protein inhibitor of activated STAT 1)
- SDC2 (syndecan 2)
- ZFHX3 (zinc finger homeobox 3)
- LEF1 (lymphoid enhancer binding factor 1)
- NLK (nemo like kinase)
- FBXL5 (F-box and leucine rich repeat protein 5)
- RBBP5 (RB binding protein 5, histone lysine methyltransferase complex subunit)
- SKI (SKI proto-oncogene)
- HIPK2 (homeodomain interacting protein kinase 2)
- RBX1 (ring-box 1)
- UBC (ubiquitin C)
- MEN1 (menin 1)
